SALL1 (spalt like transcription factor 1)
Homo sapiens, ChEA3 tissue library, retina

Content: genes co-expressed with the factor in samples of this tissue

Co-expressed genes (300):
RP11-465I4.3, ISL2, IGDCC3, AKAP13, PPP4R4, TJP3, FMN2, NOS2, HSD11B2, RP11-713H12.2, RP11-315D16.2, LRRC30, SYK, TAF1B, LRFN2, ARC, INSM2, ASNSP6, TPSG1, MYH10, ELOVL2, SGCD, NEK4P2, RP11-315O8.1, PLEKHG7,
KDM1B, KCNT2, SMG1P5, HM190170.1, TRIM34, FRG1, RP11-147K6.2, RP11-331H13.1, CACNA1G, CACNA1H, RP11-401E14.3, PSTPIP1, RAPGEF5, RP11-28P17.3, RPS4XP17, TTN, TMEM97, USP3, RP3-406A7.1, DUX4L7, CCDC88C, MMP12, DPP10, IGHG4, AC068137.13,
IGHV3-30, IGKV1D-39, MSH2, AGL, RPL7P5, IGHJ1, RPL36AP6, TRIM51G, CCL8, RAD51AP2, DUX4L4, RPL34P33, CDKAL1, RP11-347C18.1, LZTS1, COX5BP1, AC137527.2, TOMM20P2, TEX14, TIAM2, ARL6IP1P1, IMPDH1P11, RP11-313E4.1, CYCSP48, IGHV3-72,
RP11-120K18.3, RPS15AP9, GEN1, AC114755.4, HS3ST4, RP11-543E8.2, RPSAP28, RP11-185O21.1, RPS23P7, IGKV2D-29, RP11-983C2.1, ARL2BPP2, ALDH7A1P3, IGHV1-2, XTBD1P1, RP6-29D12.3, MATK, TREML5P, RP11-515C16.1, CTD-2200P10.1, MTND4LP21, AC006445.6, RP13-75G22.1, TPP2, RP11-107K17.2,
IGHV1-18, COX11P1, RP11-759L5.2, SNRPGP8, ATP5MC2P1, PGAM1P2, MTCL1P1, CCDC141, PLD6, CACNA1B, RP11-429P7.1, RP5-837J1.1, ATAD5, RPS15AP25, RP11-204K16.1, HBA1, GOLGA5P1, RPS17P11, KCNG2, RP11-369J21.11, CAMKV, RP11-408E1.1, RPSAP23, RP11-166J22.1, AC005178.1,
GPRIN3, AC108039.1, TEX15, TUBB4BP7, SMCHD1, COL3A1, SPATA31E1, LA16C-349E11.1, VN1R76P, GAPDHP54, RP11-304C16.2, TPH1, CEP164, OR4D5, RP11-386D6.3, RP11-538P18.1, BRWD1P1, IGKV2-29, RP11-329A14.2, RP11-369G6.2, ZNF729, RP11-325P15.2, C2CD4B, BIRC8, CCNQP2,
TMF1P1, H3C12, WNT2, TRDV1, C1DP2, RP11-129H15.4, KCNS2, IGHV3-7, ATP5F1BP1, IGHV2-70, VRK1, ATP5PBP7, TNPO1P2, RP11-451J24.1, MTX3, TPRX1, AHCTF1, CTB-56J15.1, TFF1, AP1B1P2, SPRR2F, MCC, RP11-1180F24.3, RP4-580O19.2, IGHV3-21,
OR6M3P, RAC1P9, C2orf69P1, VDAC1P10, RP11-138C24.2, PPEF1, HSPA1B, FAM135B, RP11-305L7.5, RP11-249C24.12, SLC25A5P8, PLPPR4, AC011155.1, OR10G9, CXCR1, LIN28B, SRPK1, IGHV3-15, MIB1, NUP153, RPL19P14, SDK2, DEK, RP11-304C16.3, AC099535.4,
LHX3, LHX8, CTB-23I7.2, NTN3, RPL21P6, RP11-672L10.5, POTEJ, CTC-308K20.4, KRT89P, NBPF20, GNG4, RP5-1050K3.3, CLN6, AC079305.5, NOS1AP, RP11-76H14.5, ATG16L2, ENAH, AC104389.31, NF1P3, RP11-438F14.10, PSMG4, H2BC8, CCL18, E2F3,
ZNF723, MRS2, CPSF3, RP11-481K9.4, ZSCAN12, AC006499.2, SLC44A1, LHX5, RP11-450H5.3, OTP, RP11-505O17.1, RHBDF1P1, RAD51C, RP11-59O2.1, RP3-352A20.1, IRF8, RP11-567G24.1, IGHV4-34, GPLD1, GAPDHP51, UBE2Q2P6, CYCSP38, BLM, MED15P3, HSPE1P18,
ZNF676, RP11-301G21.1, DDX1, MSH6, SNX6P1, CACNA1S, RPL7P49, INTS2, MYCN, RP11-524L6.2, RP11-613M10.8, ASS1P6, XPO5, OR10G8, RP11-392C20.1, TMEM225, RP11-352B15.5, ZNF451, VTA1P2, RP11-416L21.2, KIAA1586, HBB, PPP1CC, SLC26A8, RP13-395E19.2,
AC092170.1, AC005229.5, CENPF, ZNF727, KCNB2, SEZ6, MNX1, CBLN1, IGF2BP1, RP11-571E6.1, OR13H1, RPL21P121, RAD23BP2, NBAS, EYA2, RP11-57A24.2, ST8SIA3, ATP6V1E1P1, AC092573.2, ZNF680P1, FBXO22, KCNK12, ACKR4, RAB39A, SELENOI
